# MAFF_HepG2_hg19_1 (part 1 of 3)

Organism: Homo sapiens
Source: Harmonizome dataset ENCODE Transcription Factor Binding Site Profiles
Set type: transcription factor binding site profile
Association: gene-transcription factor binding site profile associations by binding of transcription factor near transcription start site of gene in cell line
Measurement: transcription factor DNA-binding by ChIP-seq

Genes (7248):
TNNT2, ACSL3, LMBR1, MLEC, PPP1R3E, EXOSC6, WWC2, MED9, MXRA8, LMOD3, ATP1B1, CDH8, KIAA0232, L3HYPDH, TRIM44, COIL, MIR1282, SF1, VPS36, NME7, OPA3, RFC4, RTEL1-TNFRSF6B, PLS1, BOC,
LOC100506804, IGF2BP2-AS1, DSC3, SMC4, KRCC1, BCL9L, RWDD1, NUP85, HRG, SPRR2F, CSRNP1, ATG3, TRMT10A, DNAAF19, FAM168B, PTH, GP5, LAP3, LRIG3, LOC100133091, EFNA4, ARPP19, ACTG2, MARCHF6, MAP2K7,
GLRX3, MBD5, GJA1, MRPS35, NARS2, TMEM33, LSM14B, ARL14EP, TRPM7, ATOH7, APOL2, ARPC1B, TRIM54, SFN, SWAP70, ELAPOR1, ABHD15, UNK, SNHG8, PGCKA1, CASP8, UBXN7, FOXO3, ATP6V0E1, LGALS3,
UBE2O, SUB1, GOPC, LSM4, SERBP1, IL17RE, NIT1, MIR3122, H4C4, GALNT4, FAAP20, PEX5L, COL9A3, FAM76A, GFOD2, MIR148A, RBM12, AMBRA1, CDH6, LOC554206, BMP1, EIF2B5, ACOT8, CHRD, MAFG-AS1,
LOC100287792, MIR564, C18orf63, SLC40A1, AAA1, PRPS2, H2AC6, ZFP91, ZNF491, SCP2, ATG4D, ZNF564, HMG20B, MIR601, PA2G4, PCSK4, ZNF579, TAF15, IDE, CRYM, GPX3, RPPH1, ZNF569, MCTS1, TRERF1,
NYX, REP15, RPL36AL, GCNT1, FBXO33, CCDC163, NEURL4, ADGRF2P, NDUFA6, NAA80, LINC02210, TYMS, NEK5, METTL25, PLEKHA4, E2F6, GPM6B, CDK10, ADGRE1, LINC00324, MED22, RAB4B-EGLN2, TMED5, TENT5A, SULT6B1,
VPS4B, SERINC3, C6orf62, EIF1, RREB1, NDUFA12, ARCN1, ARRDC1, ZNF148, LOC100129034, ABCC5, PRKAA1, CCND1, TNS1, SRSF6, KCTD5, FRG1, GOLT1B, PIK3IP1, FAM3C, PTPRF, ECE2, PHAX, NLGN2, SPINK13,
ERCC6, HMBOX1, SNU13, LMF2, SNORD54, LOC90834, GUCY1B1, NR1H3, POC5, SDCBP, RHOQ, DDX49, COPS4, TASOR2, LOC143666, SLC19A3, AHDC1, C20orf203, ZNF878, WBP2, FOXN2, IL7, P2RY1, CFAP410, DENND4C,
HMOX1, SNORA65, GPCPD1, TMCO6, PPM1J, ACTRT3, PHF5A, FBXO3, LOC100132781, ITPKC, PNPT1, MTHFD2L, ZNF599, RPL21P28, IL13RA1, MTFR1L, APOL3, KLHL18, KATNBL1, MT1X, LRP12, FAF1, HNRNPD, DNAJB5, SYVN1,
ACOX1, ZNF543, MIR4754, LAMP2, LOC645949, DNAAF6, PCDHB11, UTP23, EIF3H, RNF11, ELP2, OR4S1, C19orf53, TTC21B, ACTN4, TTTY14, RAB34, EXOC4, EPHB4, CDKL4, CBY3, LMAN2L, SNORD28, DMC1, H4C12,
IMMP1L, ZNF646, B3GNT2, EML3, CGRRF1, TPMT, TRPV4, RESF1, TEDC2, REXO2, MYCBP2, ZNF263, ANO10, ZNF410, MIR3622A, RPS13, NAT8, CPAP, ZIC1, EMG1, ABHD10, RSPRY1, RPS24, PRKDC, SYTL1,
PCK1, C1orf105, AP3S1, DBF4B, IGFALS, CLCN3, NRG3, NDUFV1, CIMAP1C, EMC9, NOP58, LIN52, SIK3, RPS16, CSTF2, LRIG2, OR2T3, FDXACB1, UBE2E1, SNORD83A, CMC1, MIR3189, MRPS31, TSSK4, SNHG20,
WRAP53, TCN2, SCN10A, HJURP, LINC00261, MIR3620, LOC100287632, IQCK, H2AC16, HNF1A, CRYZ, MIR148B, TEFM, SLC35D2, LOC100287944, USP15, ACTB, ZHX1-C8orf76, ZFYVE19, NAALAD2, SNORD44, SOX18, COPZ1, TMEM186, C17orf100,
PCDHA7, ISG15, LPP, UBE2E2, INTS13, WBP2NL, RACGAP1, ISOC1, MOB4, EPSTI1, TMEM230, NRDC, LOC285768, MIR330, ITPA, EXOC6B, SERINC5, CDON, EFCAB7, PDP2, SPATS2, GSTA1, AHCY, CPLANE2, FTLP10,
LOC100289230, TUFM, SRD5A3, PTPRH, LOC440600, NYAP2, TLE1, GMCL1, CYTH4, WWOX, EDEM3, JMY, CCT3, ORC1, CEP104, SLC67A1-AS, UQCRH, COPS2, TMEM114, MIR423, ANO3, BCAS3, CDC50A, PDIA5, CWC25,
AURKB, LINC00488, EEPD1, SELENOH, HSPBP1, RMND1, PNPO, MMP15, AGPAT1, ADAT3, SLC9A8, ATG13, HAUS8, SOWAHC, MC3R, ANKS1A, DST, ME1, PLXNB2, POLG, ULK4, CRYBB2P1, TMF1, RASAL2, VPS45,
GUCD1, GFPT1, DCAF4, TULP3, KCNQ1OT1, SMPDL3B, ZNF449, RPS10-NUDT3, PNO1, SGK2, PHRF1, METTL1, PET117, MRPL57, RAB3C, CDCA8, NDUFS1, MT1IP, SLC7A8, SSR3, NUF2, ZBTB6, CDC123, TRAPPC9, CD2BP2,
ABCE1, MIIP, TM4SF18, RAB20, TGIF2, SPATC1, KEAP1, LTBP1, AHSA2P, PDCL3, RWDD3, RARS2, WDHD1, MICU3, WDR3, NFATC3, POGK, SHF, RAB5IF, SNORD34, SAMTOR, DNASE1, CSNK1G3, SCAND2P, FAHD2A,
MIR583, ZZEF1, H1-4, NDUFS5, TCF25, NPHP3, EXOSC10, CRADD, TRIM25, MAPK7, BRME1, PDPK1, SYNGR4, CNDP2, KIF18A, SOCS7, CHCHD5, TRIP12, PTPN4, CENPE, CD44, CENPC, AP1AR, NCAPG2, GH1,
FGA, UBE2Q1, FMC1, MITF, FRK, FRMD6-AS1, IL4I1, MKI67, TMCO1, SOS1, MIS18A, MPV17, ATP2A2, NUP107, DIAPH1, POFUT3, INTS5, PCNA, PMVK, YME1L1, CHAF1A, CIAO3, EOLA1, MMP11, ZNF709,
MYO9B, ELAC2, ASB6, SLC22A31, KATNB1, SLC60A2, TAS2R19, RBMXL3, RAB11FIP5, RAPGEF5, PSMD5, ABHD5, ZNF526, MINDY1, CNOT6L, RNF126, FAM149B1, VIPAS39, TMEM53, ACADVL, CDC73, CRYGA, ITPR1, SPIRE2, PNRC1,
IGSF21, STK11IP, ASB5, RPS6KB1, CEP20, PRC1, RBM8A, SLC10A5, SYN1, CISD1, DGCR5, POU2AF3, RAPGEF1, ZG16B, CEP164, RTTN, NUCLEOLIN, TMEM168, GPATCH8, NAA35, KANSL3, ZC3H12D, SMCO3, GMDS, SLC25A42,
MIR9-1HG, SRRM1, ZFYVE1, HILPDA, CDV3, PTPN23, C1QL1, NSUN2, KDM8, TMEM134, AFF1, SMIM24, OSGIN1, AUP1, IL36A, GSTK1, CCL8, NUDT19, SELENOP, SLC48A1, ADNP2, URGCP, COPS7A, LOC151475, SUOX,
ETFB, SLC25A51, SKAP2, MBIP, TKT, TLE2, LTV1, PPP1R9B, SENP7, HINT1, KBTBD7, ZNF260, MAIP1, CWC22, LATS1, CAPN15, SRSF1, MAL2, GADD45G, BABAM1, FCAMR, OR4C16, REEP6, HSPA1L, MIR22HG,
GGPS1, PCOTH, FIBP, CAPS, PLEKHA2, HADH, UBXN6, CD300A, ZGPAT, ZSWIM8, SLC7A6, KLHDC2, MTLN, RINT1, SLC7A5, ADI1, TNFRSF21, ZNF12, DCSTAMP, SPATA2, RAPGEF6, PCED1A, KNOP1, LYZL1, ATP8A1,
POP4, METTL18, MIR4271, HSPB6, FBXO11, LOC81691, PRICKLE4, TREX1, PRPSAP2, KERA, ALDH16A1, CCDC158, MIR20A, MIR4794, CD8A, PIR, HMBS, ACBD3, MICOS10-NBL1, CACNA1S, ENTPD3-AS1, INTS9, NDUFAF7, MIR3960, N4BP1,
CBLL1, TYW3, FBXL9P, PIGV, SERTAD2, GAPDH, CTTNBP2NL, EGOT, GID8, GHITM, MOCOS, SMURF2, IMP4, ADAT2, NSRP1, FDXR, TNRC6A, ASB9P1, GNS, CCL15, TMEM184A, MX1, N4BP2L2, CIT, ZNF556,
SLC5A11, ATP5MF, CCDC90B, SMYD3, PIGC, RPS29, STARD3NL, FKBP7, CEP170, ZNF143, TUT7, SMARCD2, CRYGS, ZNF714, EIF3G, TM9SF4, SEPTIN7, PANX1, SNORA37, SLC28A1, DNAJB13, IMMT, CCDC170, ELOF1, UGT2A3,
DNAJC13, G3BP1, CCNJ, ZNF549, EIF2B1, LINC02694, ATP9A, OR2Z1, PHOSPHO1, CCP110, SIDT2, CEP43, SYP, ARHGAP5, TIGD7, TIMM44, AP3D1, EIF1AY, SIN3A, MRPL32, UBE2I, FAM53C, ATP5ME, OR52M1, PPHLN1,
EFHD1, ADPRS, TFB1M, H2BC21, PDLIM5, PRMT7, FTO, IMPA1, PPP1R14D, FGFBP3, LRP8, PALM3, LOC100505478, SLC9A1, PDIA4, MIR17, LCN2, CREBZF, SLAIN2, MBNL2, VMO1, CFAP90, TUBE1, MIR3142, GPN3,
MOCS2, PRRC1, CSTF2T, TROAP, SORL1, RPUSD2, RMC1, HSBP1, MIR4300, FANCL, IL32, RPS5, LOC100288069, KRTAP4-5, NKTR, SGPP1, PER1, PRDM8, TSNAX-DISC1, KRT10, WDR93, TLR6, TRPV3, FAM169A, CHGA,
DGKI, BID, RAB8A, MIR4792, SCCPDH, UBAP2L, KLHL6, TMEM161A, EXOC8, SRSF8, ADAM15, RELCH, CX3CL1, TP53BP1, DUSP9, CBX8, ZNF670, PEDS1, SNORA16B, STBD1, MIR376A2, SLC15A4, ZNF487, ZNF558, TLDC2,
MRPL39, CACTIN, FERMT1, CASP4, ETFRF1, COPS5, RAD51AP1, UVRAG, NIP7, ACER2, LINC00111, ATF6, KRTCAP2, PFKFB4, MIR2276, MAF, DNPH1, ZBED3, MAGEH1, NPHP3-AS1, SDHD, TENM2, ZNF732, KLHL11, ZNF443,
NANOS1, ENY2, LIN54, ETFDH, NCOA3, RHBDD3, JUP, ATF4, MTIF3, ARL6, PCDHA3, SZT2, SSNA1, TAF3, TMEM44, DNAI3, GDAP1L1, ORC2, JPT1, ZSCAN12P1, DKFZP434A062, PHYHIPL, ZNF668, RNASE7, MIR4499,
MIR3652, POLR1F, H4C1, PODXL2, CIBAR1, SPATA12, FJX1, MIR216B, STT3B, PPP1R3C, U2AF2, REX1BD, OS9, NAT9, MYL6, TCTN3, TAS2R7, PCNA-AS1, IFT172, ZSCAN26, LANCL1, B4GALT1, ZNF555, MMP9, MCMBP,
LPIN2, TMUB2, FITM1, PRKCD, POT1, ELF1, OR8B3, PLPBP, GRWD1, SPCS2, TMEM268, NDUFB1, PAG1, TMEM126A, SNORD36C, CLDN4, VPS29, CRISPLD1, AHNAK, TOR2A, AKR1B10, PBK, SESN1, CAMK2A, HIGD2A,
UBC, CDK11A, LOC100287015, ARHGAP45, CDKN2A, CCS, KIF18B, ALG2, RPP25L, ZNF700, URGCP-MRPS24, FANCA, PSMB3, TM4SF19, SAV1, KDM1A, MTF2, SARM1, GCN1, ZBTB8A, CCNC, SOCS4, MAP1LC3B2, A2M, ANXA2P2,
SIX5, NCBP2, TGDS, NPC1, NPDC1, PSMG4, GCNT3, RPL21, TUBD1, ZNF276, PDHA1, KRT6C, ZNF57, KRT8, RABAC1, TOMM40, P2RY8, GAR1, ANAPC10, HOXA11, PRXL2A, PMF1-BGLAP, UBR2, STAM, OR56A5,
PPCDC, MIR4317, LMCD1, TUBB4B, CMBL, CHID1, GGNBP2, PELO, USPL1, ANGPTL4, TNPO2, AHSP, LMAN1, FEN1, STRN, TOMM6, DNAJC7, BLOC1S5, PPP2R3A, PPFIBP1, SVIP, NOL11, TTBK2, SERINC1, SPOCK1,
MIR1228, ANAPC11, GJB2, PCDHB6, MTHFSD, IDH3B, ATG9B, H2BC7, MIR20B, CENPP, BTBD7, TTC14, ALDH6A1, DNAH12, MARCO, ROPN1L, LOC730668, REV1, CDKN2AIP, TMEM35A, SNORA75, LENG8, SRP54, HPN, STEAP2,
ARID5B, UBL7, ZNF557, TRIP4, LRRFIP2, TRIM9, TMEM243, LOC100505782, ZBED8, MIR3687-1, TSLIG3A, GRIPAP1, C2orf78, TM2D2, TMEM278, WIPF2, MZT2A, SCML1, TMEM131, NEMP1, MRPL21, TMEM219, NOL7, FAS, EPRS1,
LOC644656, NFATC2, IFT74, ZBED2, DCAF13, UPP1, VSIG1, PPRC1, RNF31, RNH1, ELF5, LY6H, ERRFI1, ANKRA2, C1orf74, MIR486-1, FAM120B, STAMBP, ASGR2, SMIM26, POLR2B, ARMC5, ZNF548, RHOJ, TMEM167B,
DLG4, EMC7, ANAPC13, HSPBAP1, C12orf60, VPS41, PRO0611, BLOC1S2, NCBP3, ANKAR, PXDNL, HIC1, NAXE, CALML6, SF3A2, PLCB1, G2E3, RETREG2, CRELD1, ZNF367, PLEKHB2, METTL25B, CHMP3, MELTF, TRAT1,
FNDC11, FAM204A, DDX55, USP42, TFB2M, NEK6, COA6, MRPS7, LOC730159, ATP5PD, SLC7A7, NBPF1, PCNX3, CDK14, EXOSC3, PEPD, MIR4757, ANKRD37, PGGT1B, WWP2, MDH1, SAXO6, TSPAN5, AFP, IDNK,
ADM, LINC01546, SMAD5-AS1, TOR1AIP2, AKIRIN2, SNORD12, PIP4K2C, MAT2A, DGKA, ROCK2, TADA1, PAICS, SWSAP1, TRIM15, STIL, CENPI, GABPB1-IT1, MIR921, ZFAND5, LOX, NFX1, HNRNPR, ZNF213, ECHDC1, SYT2,
ARRDC3, TFIP11, ATP6V1A, TMEM11, PIGL, H2AC2P, UBR1, MICU2, TK1, CLEC4F, PITRM1, PLOD2, LOC145837, ZNF341, TPK1, NSMCE2, GALNT2, RASAL3, VPS72, UBA1, AFG3L2, PSMD1, LOC100288911, TBK1, ARFIP1,
ACP2, RP9, DDX28, PRKAB2, PRDM13, EPHB3, SMARCA5, PPIH, GMEB2, UGT1A1, GLO1, SND1, ESRP2, MACROD2-AS1, KRTAP6-2, RAB1A, ESF1, E2F5, ZDHHC14, SNORD113-5, IL3RA, MTX2, CCDC18, BET1L, TMEM39A,
SNORA70C, CDC40, ANKMY2, GLYCTK, TMT1A, FBXO36, UBAP1, GPR107, IER3IP1, MIR4727, KRTAP21-1, FBXO8, CRLS1, ZNF614, INF2, PHF21A, LSM1, STIM2, XRCC4, LINC03033, KCTD2, PRKN, ARMCX3, LRRC61, PPM1H,
PPP4R2, DNAH8, MS4A8, APBB1IP, PLN, LPGAT1, MED24, LYAR, WDR4, FARS2, ATF5, SNORD46, KMT2D, NDUFA9, PRPF31, APOL1, ST20-MTHFS, CCDC186, PIGN, PCGF2, PNKD, TDRD1, DNAH7, LENG1, DOCK4,
SNORD11B, NDUFB6, ANKRD2, EPB41L4A-AS1, KLKB1, MAPRE2, UXS1, COLEC12, MIR549A, P2RX4, ZRANB2, ICE1, SGTB, RBP1, ARID4A, THAP7, TAF8, PLPP4, MIR554, ACP6, GDF9, LOC100630923, CUTC, TSPAN31, KHK,
MITD1, PTCHD3, METAP1, IER3, PEAK1, FLRT3, ADGRF3, TTC31, ATP6V0D1, GGA3, POMT1, RNASEK-C17orf49, HSPB7, MYOM1, EXOSC4, DARS1, TMTC3, PPIF, DIMT1, SERPINE1, WAC, XPO7, RAD52, RPL6, PRR23C,
EFNA3, WSCD1, PLK2, SENP1, SDHAF3, ZNF576, SCAI, ZNF787, APOC1P1, TXNDC9, COL11A1, RPRD1A, ACTR1A, SPRY4, HCCAT5, CDKAL1, SNHG1, DPAGT1, CMAS, SNHG29, PFKM, ZNF606, RRP9, CCNG1, CLASP2,
WDR7, LOC100506422, SLF1, ROM1, LOC100506083, LRRC75B, GGT7, ALG8, IRGQ, MRPS24, NDRG2, SNX13, ZNF823, MYO9A, CERT1, BFSP1, MARS2, SRXN1, CDC14A, TTLL5, ZNF362, IFIT1, MIR3158-2, ANKFY1, SAMD4B,
RHOBTB1, TTI2, HNRNPH1, OGFR, DCP1A, TAOK1, ARFRP1, MOGAT3, COG7, COASY, TSPAN6, TLE3, DNAJC9-AS1, BHLHE40, TTC27, PODNL1, SMC3, MYH13, ORC4, OCIAD1, FKBP14, TLN2, PRSS37, SLC45A4, GFM2,
MRPS16, SDHAF1, MED28, PLPP3, IPMK, NOA1, GPRC6A, H3C3, SET, CDK16, CDC6, GOLGA5, VTRNA1-3, ACY1, TMEM9B, HNRNPH3, CNBD1, MRI1, ZNF862, ARHGAP29, CEP112, TIPARP-AS1, TMBIM1, TPP1, NFKBIA,
PA2G4P4, ZNF703, NIPSNAP1, LOC100506746, MRPL3, SAP30L, RYBP, GAK, PET100, TIMM10, BCKDHB, ITPRID2, CSNK1G1, LIPT2, LYPLA1, MIR3199-1, TPD52L1, QPCT, HIBCH, TMEM64, GATC, KRT5, EAF2, RPS28, KIF5C,
THAP11, PLPP2, ZSWIM3, ZNF616, COL12A1, RBMXL1, SELENOK, TRMT61B, DUSP1, STX4, BTBD18, LHFPL5, FAM219A, GPT2, HDAC9, TNFRSF25, POLK, STX16-NPEPL1, DPH3, VASP, INTS2, SETD9, ZDHHC24, IL5RA, CUEDC2,
PPP2R1A, AJUBA, FITM2, ATMIN, PRR34, BAK1, CFAP61, PIBF1, ZC3H11A, POLD3, ALG5, MIR141, LINC00265, SIGLEC9, CXCL17, SLITRK2, PCID2, CEMP1, OR5AN1, CALM2, MIER1, WDFY3-AS2, ERLN, DLGAP5, SLC20A1,
HSD11B1L, RPS8, RECQL5, MTIF2, LPIN1, TIGD6, PLPP5, TTR, GDE1, TCF3, CIAO2A, XPO6, SUN2, SPRYD3, INKA2, ZNF547, NEURL2, GOLGB1, FEM1B, MARCKS, IFT46, EFNA1, NPPB, ACBD6, METTL15,
TOX4, SLC38A6, LRRTM2, ATG2A, EVI2A, EIF2B4, VAV2, PFDN4, NAF1, SF3B6, NFKBIB, RSU1, TCEAL8, WDFY3, INAFM1, LINS1, RTN4RL2, SNRPC, POLE3, EBP, RIC8A, SLC25A20, BIRC2, TBPL1, POLR3D,
MIR1908, UBE2V1, AMOT, TESK1, GTF2E1, VCPIP1, ORC3, ANXA7, CTTN, SUPT16H, SNORD19, NFATC2IP, NAA25, KIF2C, CYP1B1, TTC13, PPP2R5E, RPL10A, NUP153, ABI1, LDAF1, SCAND1, ASB7, MAD2L1BP, PTPN9,
SERPIND1, PFDN2, MYH1, PGAP1, NOP14, HACL2, SF3B3, ARHGAP19, PHPT1, UBE2A, JPT2, ASH1L, ZNF532, LINC00583, MIR934, DNAI1, SH3BP5, RPIA, CIMAP1B, LGALS8-AS1, PIM2, HNMT, APOA5, ITGB5, ZNF592,
FBXW12, IMP3, TRIM56, DNAJB3P, DNAJC19, XPOT, EIF4B, VRK1, GOLGA1, LIMK2, LRTOMT, GLA, MYH7B, OR5P2, TOR3A, ZBTB20, ATIC, CEP57, HSD17B2, TTTY15, PFKFB1, CCDC122, PLEKHG6, ZNF317, XRCC5,
FOXM1, MIR3655, RNF6, MIR3924, DNAJA3, SH2B3, RFLNA, ACTR1B, PYCR2, LPAL2, NOL10, ERBB4, SFXN5, DEAF1, CAND1, ODR4, SNUPN, MST1P2, MIR4719, CHMP4A, TRMT2A, WASHC5, TRIM59, KIF15, RAD21,
KBTBD12, TBP, ARL16, SKIDA1, NUDT18, GMPPA, ALS2, YAP1, CARD9, SRRM2, OR4C6, EREG, STAT6, SPPL3, PTK6, CYP4F11, PTMA, MLXIPL, SNORA15, CBFA2T2, BZW1, ZNF772, FUT5, REXO1, MRPS22,
BCL7B, CSNK1A1, COMMD8, MIR4738, CDC26, ZNF426, CCNYL1, ZNF37BP, PEX13, DANCR, COQ4, EEF1AKMT1, PDAP1, ZKSCAN3, UTS2B, RPGRIP1L, PPP3CA, RBBP7, CCT4, SEPTIN9, MIR193B, COG6, HASPIN, CFAP68, FGD2,
DIDO1, SP1, ARMC12, AKR1D1, POP1, ZNF799, SECISBP2, MAP1LC3B, ZNF527, CP, NABP1, THBS1, BRAP, EIF4EBP3, CBX1, RUFY3, SPX, MRTFB, MIMT1, CNOT3, YPEL2, PANX3, COG5, DKK1, SLC35A3,
TOGARAM1, MIR1229, COX6C, GPC3, PLPPR5, RTRAF, BSG, RBM26, OSBPL2, AKT1S1, USP9X, KMO, STAT3, SCRN3, GJA10, ABHD2, SNAP23, SNORD75, LONP1, GATB, HDAC4, CREB1, SAFB, CEMIP2, SEC23B,
VIM, MIR558, TTC4, JAG1, HSBP1L1, UBOX5, ADSS2, SMARCC1, ZNF414, POLR2A, LOC148709, CTRB1, UBE2D1, ISX, SNORD18A, RNFT1, LEAP2, MIR376A1, CSPP1, MT2A, AKAP7, STK38L, ISCA1, LOC152225, MRPL54,
PIGY, CEP250, IDH1, SRSF2, SMCR8, MIR376C, FXR2, GAN, HARS1, FN3KRP, PPP1R9A, GTPBP4, ZNF233, TPT1, RAB33B, CNOT7, SPTA1, MYPOP, GTF3C2, TRAF6, OMA1, GPR137B, ACSM1, ZNFX1, FARSA,
TSPYL4, KIF22, C8orf44-SGK3, TRAPPC2B, HSDL1, ZBTB11, TRAPPC12, OR8D1, SNORD49A, ACAD10, GATAD1, MIR3678, KIAA1191, SPP1, SLC25A46, SEL1L3, DRC10, KCTD16, H1-5, KLHL9, BBS7, LOC727896, CORO7-PAM16, OR51A7, TYK2,
ZNF584, PANX2, SUN5, MFN1, KLF9, PITX2, CAVIN2, POLDIP3, ZAP70, PLEKHG7, NDUFAB1, C3, ZNF195, SLFN14, COL4A2, POLR3E, PDE11A, FRRS1, BAG2, LRRN2, LOC100128398, SNORA70D, GDPD3, HEY1, ZNF687,
FUCA1, CD248, SLC17A9, AOC4P, ZNF837, BCCIP, SYNGAP1, CASP8AP2, NAT8B, DDX50, NT5C2, LGALSL, LOC100130093, ARPIN-AP3S2, MRPL53, CDK5RAP1, SAR1A, RPS11, SACK1E, RAMP1, USP51, STK24, ZNF620, SNORA79, U2AF1,
CEBPE, SLC30A5, ENOX2, PPP1R42, ARNT, LAD1, SYT14, ROR1, CBX5, VEPH1, OR2F2, SRC, EPM2A, AAR2, SDHC, H2BC17, ARPC3, DENND2D, LRRC52, RHOD, MTO1, SLC16A1, SAFB2, PARP9, TMEM213,
CHEK1, CITED2, SLC34A3, RPS19, ASNSD1, EPCIP-AS1, IPO4, HSD11B2, PSMA2, TRAFD1, DNAI4, HGSNAT, SEMA4C, TNKS, PHF23, MRPL11, C16orf46, GADD45B, H4C2, PLA2G6, MIR4268, TMEM38A, OAT, PSMB7, TBC1D10B,
ASXL1, FABP1, ARMC1, DZANK1, ABCA13, MATN1, RBSN, BCL2L2-PABPN1, MSANTD4, IFTAP, SNORD27, TESK2, APOL6, BTF3L4, TSPAN4, TEN1-CDK3, NSUN3, TTTY20, CCDC69, XTBD1, PNPLA1, SCARNA1, AMDHD2, TMX3, COQ5,
MAPK3, HSPA8, NECAP1, NDUFA3, MAGI2-AS3, ZNF778, ACSS2, PPIG, FLJ42351, PCGF5, TVP23B, FAM177A1, TBX2, XK, OR10A4, ZFAS1, GPATCH2, C2CD2L, RAB30, NAAA, HYCC1, ILF3, AMT, SPSB3, SRF,
MOGS, SLC37A4, UBIAD1, C11orf65, PIGF, THEM4, LOC100507577, INHA, LRCH4, GOLGA7, MIR4426, FLJ21408, TOP1, DCUN1D5, LINC02870, STK35, SNORA17A, ZCCHC17, KDM4B, PRELID1, SLC25A21, TEX10, ANKRD11, TSC1, ARG2,
TDO2, SLC49A4, SENP3, MCM3, PPAT, ITIH1, DUS2, ZNF219, TMT1B, ZW10, MRPL52, FTX, ECI2, MRPL46, RASSF6, TOM1L1, SNORD49B, MCAM, SNORD68, CDKN1C, PXT1, PDRG1, UTP18, B4GALT5, SNTB2,
TSHZ2, CSRP2, GPATCH3, UNC50, HSPE1, FHIT, CLEC2B, MIR146B, RBM42, KLHDC3, ALDH7A1, SF3B1, KPNA6, UGP2, PSME3IP1, GRN, CCDC61, KLHL1, CCPG1, KLF7, CTH, AP4B1, MED10, MYLIP, SOX14,
UBR4, PIWIL2, TRIM67, QKI, LIM2, SPEF1, NABP2, CENPH, GREB1, RBMX2, MGA, KRTAP4-4, NEU4, TXNL4B, C2CD3, EXT1, LUC7L, GAB3, UCKL1, ENTPD7, VPS16, S100A13, EGLN2, RAB18, ELOVL3,
ZC3H6, LASP1, LACTB2, JADE1, BSPRY, HOXB7, NUP37, OIP5, CDCA2, MRPL13, DNAH6, DPRXP4, HIBADH, TRUB1, CSRP1, GAS5, NUP88, PNLIP, ZNF710, RAP2A, RABEP2, MIR3606, NXPE1, SPRTN, RAPH1,
CEP68, TMEM263, NDC1, AP3M1, TGIF2-RAB5IF, XAB2, EIF4A1, STX7, HACD2, SOD2, GZF1, TUBG1, CNOT1, PIK3C2B, INO80B, KAT6A, FBXL19, TRAPPC6A, MIR933, SCG3, HNRNPK, ECSCR, CREB3L4, VNN1, IGSF22,
PHLDA2, SNRPG, OR13A1, MIR18A, NXPE3, CCDC38, MS4A5, SNORD5, ZNF2, MAGOHB, THUMPD2, TMEM245, FEM1A, SLC38A1, FGD6, CNEP1R1, ERI2, NLGN4Y, ETS2, SMIM29, ANKS3, ZNF790, MICAL1, TMC1, GTF2H3,
MAPKAPK5, SLC35G2, AZIN1, MIR4424, MSRA, MIR3679, PDXP, SFT2D3, H2AC21, MIA2, MIR3663, MYOG, SLC16A5, LMO4, NDUFA11, OSTC, THAP9, SCAF8, RAB5C, LSM6, YARS1, F3, VDAC2, ATP5MF-PTCD1, SPAG9,
MRPS27, MIR4756, SFR1, BLZF1, PHF14, ERCC5, SFXN2, PEDS1-UBE2V1, LINC00474, TSKU, AIDA, GLMP, TMEM140, ENO1-AS1, THOC6, SNORD19B, NSMCE3, OCRL, EIF4ENIF1, ASXL2, PIP5KL1, MSMO1, TBCE, TRDMT1, MFSD8,
EEF1A1, ZSCAN22, DIPK1A, SH2D3A, GBP6, RPL19, VTN, FRS3, CDKN2B-AS1, ZBTB4, IQCH, NCAN, KIF21A, UTP25, AKT2, PRR11, RBPMS, CCN1, KHNYN, UTRN, TXNDC17, LINC00862, MIR4803, LAS1L, LOC728175,
MRRF, DUSP11, PGS1, NUDT13, TMEM14C, TP53INP1, GTF2IRD1, THRB, ECPAS, GPX7, TIMM22, OR4K17, TRAM2, DNAJC27, TTC9C, SNORD4A, SLC25A39, NIFK, ATP5MC2, TRHR, RPL26, SCARNA13, SERPINB1, MIR1-2, GORASP1,
ERBIN, YTHDF2, CNOT10, PNPLA4, BDH1, RNF13, GH2, DCAKD, PCNX4, LRRC25, GNPDA2, ABCF2, GORAB, ZNF30, OR1L8, DCTN1, MYOT, CHTF8, FHIP2A, LOC643542, NUDT9, TCIM, MGMT, SAP18, CYP20A1,
NUP214, PRH1-PRR4, SLC25A36, NOS1AP, TARS1, ASF1B, RNF151, ZNF284, HSPA13, METTL21A, RRP7A, PIGT, GPSM1, LOC113230, CUL4A, VMA22, PAPOLA, PIR-FIGF, DCTN4, KLLN, LINC00273, MTOR, HNRNPUL1, SLC39A13, CCDC142,
RPL22, MIR1973, WDR33, MMEL1, LIG4, MRPS18A, CETN3, SCARNA11, MIR4518, PHF12, TMEM175, CRY2, NAB2, EFTUD2, TRIM35, PARP4, CDR2L, TMEM14A, CAPN11, LIG1, MTFR2, NHSL3, MPRIP, HECTD2, SELENOS,
AURKAP1, SLC16A10, TTC29, UACA, ABHD17B, HIRIP3, CD163, CDC42BPA, TPR, RNASEH1, SNORD6, LOC100288842, DDX42, LINC01555, KLHL7, DDX24, NOL4L, ARK2N, MIR301A, TXNRD3, TMCC2, NEAT1, CC2D1B, RP1, PCDH15,
PPIL3, SPAG7, C6orf132, RASGEF1C, MIR1915HG, CIRSR, CCNP, IRF2BP1, MYADM, ASPH, LINC02716, TPGS1, BTBD19, EVI2B, RNU12, ODC1, ADAP2, SAP30BP, HSP90B1, LDHA, SNORA52, PEX14, VPS33A, NFKBIL1, SLC25A1,
RBM39, OR2T10, SCN9A, HIGD1A, ATF2, SEC31A, ERLIN2, HOXA11-AS, DNMT3A, NUDT5, SHPRH, IL1R2, ZNF737, ZNF516, TEN1, OR4M2, TTC41P, ID1, PCCB, CRIM1, SLC31A2, PMS1, TACC3, SQOR, RAB4A,
CKAP2, RSPH3, MYC, PURA, TBCC, UBE2MP1, RBFOX2, SPTLC2, SCD, TRIM3, SWI5, HLA-L, LOC339807, PALS1, TIGD1, PCYT1B, C2orf69, GCKR, CASTOR1, KIF9, FAM114A2, PPP4R3B, DCAF10, LMNB2, MYL4,
CDCA7, KIAA0408, TTC32, SNORD35A, PLBD2, FGFR1OP2, SMARCAD1, LRP11, ACSS1, DYNLT1, CCDC167, PLAAT4, PDCD6IP, STAG1, DROSHA, DDB2, VNN3P, FNDC3B, COPS3, NACA, SPIN2A, LRRC41, BIRC3, PGAP3, GLS,
GPX2, ZNF689, QTMAN, BCAS2, HNRNPUL2-BSCL2, ANO8, TRMT11, LEMD1, ZBTB46, ZDHHC23, TEKT3, H2AC15, HSF2, WNK1, TRIAP1, DPH2, TMEM74B, HEXB, AGL, CCDC51, DAGLA, GGCT, SERPINH1, TNPO1, ZNF8,
HYAL3, TOP2A, FOXA1, MIR4256, GCHFR, C9orf163, PNP, SLC44A1, ZNF146, DDX3X, CLDN1, SLC39A14, FBXL19-AS1, NDE1, BLOC1S6, KRTAP5-10, ZNHIT2, RHOB, YEATS4, IQCB1, EHD4, PALB2, VPS35, STX17, ZNF3
